# VAMP5

Organism: Homo sapiens
Source: Harmonizome dataset Pathway Commons Protein-Protein Interactions
Set type: interacting protein
Association: protein-protein associations from low-throughput or high-throughput protein-protein interaction data
Measurement: association by data aggregation

vesicle-associated membrane protein 5. Synaptobrevins/VAMPs, syntaxins, and the 25-kD synaptosomal-associated protein are the main components of a protein complex involved in the docking and/or fusion of vesicles and cell membranes. The VAMP5 gene is a member of the vesicle-associated membrane protein (VAMP)/synaptobrevin family and the SNARE superfamily. This VAMP family member may participate in vesicle trafficking events that are associated with myogenesis. [provided by RefSeq, Jul 2008] (NCBI Entrez Gene Database, 10791)

Genes (5):
- HNF4A (hepatocyte nuclear factor 4 alpha)
- STX1A (syntaxin 1A)
- MDC1 (mediator of DNA damage checkpoint 1)
- UBC (ubiquitin C)
- ATP4A (ATPase H+/K+ transporting subunit alpha)

Link: http://www.ncbi.nlm.nih.gov/gene/10791
